# NuA4 histone acetyltransferase complex

Organism: Aspergillus nidulans FGSC A4
Source: Gene Ontology annotations
Aspect: cellular component
Evidence codes: IBA biological aspect of ancestor; IEA electronic annotation

A complex having histone acetylase activity on chromatin, as well as ATPase, DNA helicase and structural DNA binding activities. The complex is thought to be involved in double-strand DNA break repair. Subunits of the human complex include HTATIP/TIP60, TRRAP, RUVBL1, BUVBL2, beta-actin and BAF53/ACTL6A. In yeast, the complex has 13 subunits, including the catalytic subunit Esa1 (homologous to human Tip60).

Genes annotated directly (3):
- acnA: part of, IEA
- ANIA_01004 (EAF7 family protein): part of, IEA
- esa1: part of, IEA

Genes annotated directly: part of, IBA; IEA (5):
yaf9, epl1, eaf1, swc4, ANIA_02935

Genes annotated directly: part of, IBA (5):
- eaf3
- arp4
- ANIA_06284 (uncharacterized protein)
- ANIA_09126 (putative PHD finger domain protein)
- ANIA_03071 (histone acetyltransferase nmy2)

Identifier: GO:0035267
Synonyms: TIP60 histone acetylase complex; TIP60 histone acetyltransferase complex
Parent terms: is a H4/H2A histone acetyltransferase complex
